microRNA: cfa-miR-8908d
Species: Canis lupus familiaris
Database: miRDB v6.0
Method: targets predicted by MirTarget, scored from 50 to 100; a score above 80 is most likely real

Predicted targets, score 80 to 90 (1):
- BEAN1 (brain expressed associated with NEDD4 1)

Transcript models since retired from RefSeq, score 80 or more (1):
- XM_005638685
